# regulation of protein folding

Organism: Danio rerio
Source: Gene Ontology annotations
Aspect: biological process
Evidence codes: IMP mutant phenotype

Any process that modulates the frequency, rate or extent of protein folding.

Genes annotated directly (1):
- ngly1 (N-glycanase 1): acts upstream of or within, IMP PMID:40470739

Identifier: GO:1903332
Parent terms: is a regulation of cellular process
Regulates: regulates protein folding
